# miR-483-3p.1

Organism: Mus musculus
Source: TargetScan Mouse
Method: predicted from conserved seed matches in 3' UTRs; 8mer sites are usually the strongest, then 7mer-m8 and 7mer-A1

Predicted targets whose best site is 7mer-1a (18):
Lrrc8c Xylt1 Ephb2 Ccne1 Ptbp2 Pmepa1 Hnrnpr Lrrc8d Kras Eif4g2 Ccdc85c Polr2f Nhlh2 Sptssa Rufy2 Caprin1 Robo2 Krtcap2

Predicted targets whose best site is 7mer-m8 (52):
- Aak1 (AP2 associated kinase 1)
- Ahr (aryl-hydrocarbon receptor)
- Ark2c (arkadia (RNF111) C-terminal like ring finger ubiquitin ligase 2C)
- Bbc3 (BCL2 binding component 3)
- Cand1 (cullin associated and neddylation disassociated 1)
- Cdc37l1 (cell division cycle 37-like 1)
- Chsy3 (chondroitin sulfate synthase 3)
- Cnih2 (cornichon family AMPA receptor auxiliary protein 2)
- Cnot7 (CCR4-NOT transcription complex, subunit 7)
- Cpd (carboxypeptidase D)
- Ddx6 (DEAD-box helicase 6)
- Dennd4b (DENN domain containing 4B)
- Dusp1 (dual specificity phosphatase 1)
- Etv3 (ets variant 3)
- Exoc7 (exocyst complex component 7)
- Frmpd4 (FERM and PDZ domain containing 4)
- Gap43 (growth associated protein 43)
- Ggt7 (gamma-glutamyltransferase 7)
- Gm26992
- Gpc2 (glypican 2 cerebroglycan)
- Gpr50 (G-protein-coupled receptor 50)
- H13 (histocompatibility 13)
- Hnrnpa3 (heterogeneous nuclear ribonucleoprotein A3)
- Kpnb1 (karyopherin subunit beta 1)
- Lrtm1 (leucine-rich repeats and transmembrane domains 1)
- Mdga2 (MAM domain containing glycosylphosphatidylinositol anchor 2)
- Mllt1 (myeloid/lymphoid or mixed-lineage leukemia; translocated to, 1)
- Mtmr3 (myotubularin related protein 3)
- Pam (peptidylglycine alpha-amidating monooxygenase)
- Pcyt1a (phosphate cytidylyltransferase 1, choline, alpha isoform)
- Phactr3 (phosphatase and actin regulator 3)
- Phf20l1 (PHD finger protein 20-like 1)
- Pip4k2c (phosphatidylinositol-5-phosphate 4-kinase, type II, gamma)
- Rb1cc1 (RB1-inducible coiled-coil 1)
- Rcan2 (regulator of calcineurin 2)
- Rgs9bp (regulator of G-protein signalling 9 binding protein)
- Rsl1d1 (ribosomal L1 domain containing 1)
- Rtl5 (retrotransposon Gag like 5)
- Scarf1 (scavenger receptor class F, member 1)
- Sipa1l1 (signal-induced proliferation-associated 1 like 1)
- Slc6a6 (solute carrier family 6 (neurotransmitter transporter, taurine), member 6)
- Srsf3 (serine and arginine-rich splicing factor 3)
- Stt3a (STT3, subunit of the oligosaccharyltransferase complex, homolog A (S. cerevisiae))
- Taok1 (TAO kinase 1)
- Tenm3 (teneurin transmembrane protein 3)
- Tifab (TRAF-interacting protein with forkhead-associated domain, family member B)
- Tnpo2 (transportin 2 (importin 3, karyopherin beta 2b))
- Trp73 (transformation related protein 73)
- Upf3b (UPF3 regulator of nonsense transcripts homolog B (yeast))
- Xpo1 (exportin 1)
- Zfp449 (zinc finger protein 449)
- Zzef1 (zinc finger, ZZ-type with EF hand domain 1)

Predicted targets whose best site is 8mer (27):
- Slco2a1 (solute carrier organic anion transporter family, member 2a1)
- Galt (galactose-1-phosphate uridyl transferase)
- Barhl2 (BarH like homeobox 2)
- Apba2 (amyloid beta precursor protein binding family A member 2)
- Ctnnb1 (catenin beta 1)
- Trim39 (tripartite motif-containing 39)
- Fbxl20 (F-box and leucine-rich repeat protein 20)
- Gdf11 (growth differentiation factor 11)
- Ramp2 (receptor (calcitonin) activity modifying protein 2)
- Igf2bp1 (insulin-like growth factor 2 mRNA binding protein 1)
- Gm21092 (predicted gene, 21092)
- Nod2 (nucleotide-binding oligomerization domain containing 2)
- Prox2 (prospero homeobox 2)
- Cdx2 (caudal type homeobox 2)
- Polr3gl (polymerase (RNA) III (DNA directed) polypeptide G like)
- Pa2g4 (proliferation-associated 2G4)
- Stim1 (stromal interaction molecule 1)
- Slc17a4 (solute carrier family 17 (sodium phosphate), member 4)
- Ctdspl2 (CTD small phosphatase like 2)
- Fosl2 (fos-like antigen 2)
- Kalrn (kalirin, RhoGEF kinase)
- Iqsec2 (IQ motif and Sec7 domain 2)
- Msl2 (MSL complex subunit 2)
- Fgfr2 (fibroblast growth factor receptor 2)
- Naa15 (N(alpha)-acetyltransferase 15, NatA auxiliary subunit)
- Tal1 (T cell acute lymphocytic leukemia 1)
- Zbtb12 (zinc finger and BTB domain containing 12)
